HES2 (hes family bHLH transcription factor 2)
Homo sapiens, ChEA3, ARCHS4 co-expression library

Content: the 300 genes whose expression follows the factor's most closely across public RNA-seq samples

Co-expressed genes (300):
DSG3, KRT5, KRT17, SERPINB5, TSLIG3C, KRT6A, PKP1, ZBTB8B, CDH3, TCF23, CA5A, IL20RB, ZNF556, TLCD2, IRF6, ZNF713, SH2D3A, RHBG, FAM221A, TMEM266, MORN3, ZNF793, TRIM73, NMNAT1, NPFFR1,
GJB3, SACK1F, HCAR1, OR7D2, PKD1L2, RPS6P20, KRT14, PPP1R13L, TRIM29, TMEM105, KLC3, IZUMO2, ZNF716, SLC52A1, KIR3DX1, AP4S1, GJB5, PERP, COL17A1, LYPD5, ATP1A4, TMEM213, MRPS17P1, ADGRD2, NUGGC,
LRRC57, SPIRE2, ZNF774, PRR19, PSPN, CATSPERG, RDH13, PTK6, ZBTB8A, ZNF665, MOGAT3, STAP2, KLK10, SLC26A8, PPP5D1P, TP63, KIF6, GEMIN6, FGFBP1, MDS2, CLCA2, C5AR2, ZNF674, GTF2IRD2, PNLIPRP3,
RILPL1, PLA2G4C, ANXA8, MTND4P30, OLA1P3, IQANK1, TSPAN10, FUT2, ZDHHC24, PCDHGA6, BNIP3P28, KRT16, NMTRS-TGA3-1, IGHD1-1, IGHD1-14, IGHD1-20, IGHD1-26, IGHD1-7, IGHD1OR15-1A, IGHD1OR15-1B, IGHD2-21, IGHD4-11, IGHD4-17, IGHD4-23, IGHD4-4,
IGHD4OR15-4A, IGHD4OR15-4B, IGHD5-12, IGHD5-18, IGHD5-24, IGHD5-5, IGHD5OR15-5A, IGHD5OR15-5B, IGHD6-13, IGHD6-19, IGHD6-25, IGHD6-6, IGHD7-27, IGHVIII-22-2, TRBD1, TRDD1, TRDD2, TRDD3, TRIM60P10Y, ELOCP4, IDO2, KCTD19, TNS4, PDE4C, IGHD3OR15-3A,
IGHD3OR15-3B, GJB2, USHBP1, ELOCP13, TSPY21P, KRTAP5-14P, FAM227A, ZNF554, YWHAEP2, MCF2L2, TERB1, HERC2P8, CARD14, HERC2P5, ZNF320, LRRC36, SFN, SLC9A4, TSPY16P, CATIP, MTND3P3, BCAS4, LAMB3, SLC36A2, P2RX5-TAX1BP3,
IGHD2OR15-2A, IGHD2OR15-2B, HYKK, OLA1P2, PCDHB1, ANKS4B, MANSC1, CYP27C1, ADGRF4, MTFMT, RBM22P2, AMD1P4, OPA3, ACBD7, ZNF70, ZNF829, ZNF490, RPS6KA5, XKR5, MARVELD3, POLN, ELOCP9, STMND1, KRT6B, CDY8P,
CCNB3P1, GSDMA, BCL2L14, BCL2L15, ZNF843, STPG1, NOS2P3, CYP3A43, CLN3, CABP4, INGX, GPR157, ACKR2, ZNF891, PTGES3L, ZNF99, MPV17L, F2RL3, MTND3P20, PROM2, CEACAM22P, MKRN9P, FBXO48, NICN1, KCNG4,
DAND5, PDZD7, PDCD6IPP2, HSD17B1, ZNF321P, CCDC122, ABHD1, PCDHA9, NCMAP, ANXA8L1, SLC30A2, FUT1, AP1S3, CCL16, PBX2, IHO1, TRIM72, ZNF785, ZBTB3, GPR87, KCNJ5, ZNF506, SCLY, TMEM192, HAP1,
LRRD1, HINFP, A2ML1, CFAP74, TMC7, CRYBG2, FOXL2NB, SPATA6L, GABPB2, FER1L5, IGKV2D-36, ZNF850, RSPH10B2, TINCR, SLC35E3, RSPH10B, XKR9, FBLIM1, BNIP3P37, ANXA6, ELOCP10, ELOCP34, ZNF383, LINC02210, TMC2,
SPACA6, ZNF382, PDE11A, CNR2, RNF222, GALR1, RPL21P135, TOGARAM2, PXMP4, ALS2CL, PCDHGA8, U2AF2, MAGEA10, UQCRHL, ZNF8, FAAP24, SLC51A, LRRC74B, XPNPEP3, ELOCP33, RHBDL2, DMC1, PARD6G, TMEM116, CNKSR3,
TGM1, EFCAB11, SLC22A11, CCDC24, BNC1, ACTG1P9, MAP1LC3C, MS4A10, SLC25A16, CASP16P, CFAP221, PKP3, ASB18, GSTO2, ZNF385C, WFDC1, TRPV3, PLEKHD1, LAMC2, PPP1R9B, HMGB1P8, CFAP92, ZNF726, CA6, CRX
